Organism: Homo sapiens
Source: Harmonizome dataset DisGeNET Gene-Disease Associations
Set type: disease
Association: gene-disease associations curated from genetic association studies
Measurement: genetic association by data aggregation from genome-wide association and other genetic association studies

Genes (18):
NF2, ETV5, TP53, NFIX, SMARCA1, ESCO1, COQ6, LZTR1, CABIN1, SMARCE1, PRKAR1A, SMARCB1, IKBKG, DGCR8, NFIC, NFIB, NFIA, MED16

Set: Schwannomatosis
Link: https://www.disgenet.org/browser/0/1/0/C1335929
